death-inducing signaling complex assembly
Gallus gallus, Gene Ontology annotations

A process of protein complex assembly in which the arrangement and bonding together of the set of components that form the protein complex is mediated by a death domain (DD) interaction, as part of the extrinsic apoptotic signaling pathway.

Identifier: GO:0071550
Synonyms: DD-mediated complex assembly; death domain-mediated complex assembly; death domain-mediated complex assembly involved in extrinsic apoptotic pathway; death-inducing signaling complex formation; death-inducing signalling complex assembly; DISC assembly
Parent terms: is a protein-containing complex assembly; part of extrinsic apoptotic signaling pathway
Aspect: biological process
Evidence codes: IEA electronic annotation

Genes annotated directly (1):
- FADD (Fas associated via death domain): involved in, IEA
